Organism: Homo sapiens
Source: Harmonizome dataset TargetScan Predicted Conserved microRNA Targets
Set type: microRNA
Association: target gene-microRNA associations predicted using conserved miRNA seed sequences
Measurement: association by computational motif search

Genes (441):
PAX8 ARHGAP18 ASB5 TNPO1 MOSPD3 ZSCAN20 POU3F2 C2orf68 DESI1 CIMAP3 RNF19B KLHDC8B RABL6 HDAC7 DST PCID2 HDAC1 CX3CR1 CPSF7 KEAP1 NWD1 CMKLR1 ANKEF1 NFYC YWHAG
PI4KB ORAI3 GLP1R TANC2 GLI1 MYO1C KY LINGO4 BLTP2 ADAM11 WDR48 RCE1 FAM221B NECAB3 FOSL2 ZSWIM4 PLOD1 DMBX1 CDC25A FAM234A PGCKA1 STX5 SAMD10 APBB1 PLK3
FBXL19 OTUD5 WNT4 PACSIN3 ENTPD5 PPM1H SCRT1 GGT7 ERGIC1 TGM5 CASQ2 EIF4E3 GAB2 S100B ACACB DGKZ VASH1 TBKBP1 GPKOW SHISA4 DBP KRTAP12-1 CPEB4 SASH3 MADD
MAP3K11 UBE2Z ENAH MAZ CLIP3 KDM3B LDB1 GRIK5 EMP1 POLR2F DNAJB1 DOCK3 TXLNA PCYT1B HMGA1 NALF2 MDGA1 KCTD15 OSBP2 SLC38A5 MCRIP2 FGD1 AGAP3 CCDC88A RNF44
ZDHHC8 ELFN2 P2RX6 CAPN15 TMEM151A RHOBTB1 RGMA WIPF2 DLGAP3 GIGYF1 LPAR5 CDX1 LMX1B ATP1B2 GDAP1L1 DENND1A FBXO10 LZTS3 GPR173 UNC5A SYT5 EPOP CHAC1 RNF122 SLC25A22
GLDC ZNF865 GAS7 NDE1 ZNF652 PXMP4 NBEA KMT5C RBFOX2 RARG MKRN1 LOXHD1 RILPL1 HNMT ASIC1 NRXN2 E2F2 KAZN PIK3IP1 EPN2 EFTUD2 CNOT10 NCDN PRCD PUS10
MAML1 RLF CBL RANBP17 SYN1 ST7L EYA1 KSR1 SENP1 NACC2 ZNF322 EIF1AD SCARB2 U2SURP MIP NSD1 ZNF740 UBAP1 ZNF346 ZBTB34 ISG20L2 LMOD1 CPLX2 SLC8A1 MTF1
FBRSL1 MLLT6 SMARCD1 C10orf105 WAPL ARFIP2 CCDC69 RASL10B FNDC5 NMNAT2 SOX21 CNTFR SRF CAMK2N2 ZNF362 IRF1 SCAMP5 STXBP5L KIF17 IGF2BP2 RBM15B TSPYL1 SPTB DYRK2 TBX2
CD4 FAM78A KIF3B SCRT2 RSAD1 FIMP1 PLEK BICDL1 KPNA6 KDM6B KMT2D RGS6 MARCKS XYLT1 SMPD3 HECTD3 CASK HNRNPUL1 PKD1 PDE1B TNF FBXO44 RHCG PPP5C APBA1
PKD2 POMT2 EMSY EPHA7 MYCL IRGQ TRAF4 NOVA2 SHANK3 SNX21 CWC25 TCEANC2 SMG1 PRPF40A RAB11FIP5 XPO4 DDX23 NOL6 NEUROD2 PSMB2 FGF1 LRP3 TIMM17B FXR2 PGP
RCSD1 SCARA3 ALPK3 PLEKHO2 DCAF7 AGPS SRGAP2 TTC39C TTL MAP3K3 PRPH2 TLN2 OLA1 SH3BGRL2 RAB3D PLAGL2 BSDC1 RABEP2 TSPAN18 GPR153 FOXJ2 TSC22D4 SETD7 B4GALT2 ENTPD1
RAB14 NFATC3 AP5B1 PPP1CA LRRC8A CACNA1C RNF43 TSC22D3 GOSR1 ZNF282 MPDU1 CA5B PDCD4 NDC1 POFUT3 TRPC1 LONRF2 SEMA6B UBN2 GATAD2B MNT NUDCD3 PLA2G5 TSKU BAIAP2
IGLON5 NYAP1 NFE2L1 DAGLA HCN4 MLEC HGS DLG3 RNF41 BBC3 STIM2 MAP2K7 TMEM151B HIC1 LOC100130357 PHOSPHO1 RIMS4 E2F1 GNAI3 ANKRD52 PLPP7 PAPPA PSKH1 TRIM44 LASP1
EIF5 ZFYVE1 ARID3B SORT1 UBTD1 ACVRL1 ARHGEF2 SPRY3 PPP6R1 ESRRA MINK1 ADAMTS4 TUSC2 SLC22A12 RHBDF2 DNM2 DAB2IP YKT6 COTL1 STK16 ARRDC1 SYT7 SYVN1 PHF24 POR
BAHCC1 AGAP1 KLHL18 WWP2 SEMA7A CAMKK1 EIF4B DENND11 EPB41L5 TMEM86A OTP CLSPN MGA SRSF2 UBTF CNNM1 UBASH3B ELK1 ATXN7L3 TMEM164 FOXP2 FBXO41 LRRC15 MSI1 SP7
TMEM201 CCDC9B ACSL4 DUSP8 NGFR GDF6 NEURL1 UBE3C ADAMTS10 PTGIS OTX1 KLF13 ZBTB7A SYNGAP1 TACC1 AGFG2 SNX27 ERP44 SRRM4 PPP1R9B TGIF2 RANBP10 DELE1 NFASC GPR26
SSR3 ELN PDE4D CALU SLC23A2 NKD1 SYT2 SHC3 CCND2 JADE2 MED1 CPLX3 AMER1 ZDHHC3 SLC46A1 CBFA2T3 BSN CDHR3 RBMS2 DIPK2B SLC7A6 CAMK2A KCNE4 MAPT RIC3
LHFPL4 DCTN5 VPS53 LDLRAD2 TMEM178B TMEM229B SMIM12 CYB5B ARL8A RIMKLA INSR KCNA6 TMEM120B NOL4L SLC39A14 ADAM19

Set: hsa-miR-4292
Link: http://www.targetscan.org/cgi-bin/targetscan/vert_70/targetscan.cgi?mirg=hsa-miR-4292
